Organism: Mus musculus (genes given as human orthologs)
Source: Harmonizome dataset MPO Gene-Phenotype Associations
Set type: phenotype
Association: gene-phenotype associations from phenotyping studies of knockout mice
Measurement: association by various assays depending on phenotype

Genes (7):
KIT, CHRNA3, FERMT1, COL4A4, GDNF, PDX1, ITPKB

Gene set: distended stomach
an expansion in the volume of the sac-like structure of the digestive canal between the esophagus and the small intestine, as by stretching or distention (Mammalian Phenotype Ontology, MP_0009511)
Link: http://www.informatics.jax.org/searches/Phat.cgi?id=MP:0009511
